Organism: Drosophila melanogaster
Source: Alliance of Genome Resources disease annotations
Evidence codes: IEA electronic annotation

Associated genes (1):
- fu (fused): implicated via orthology, IEA based on STK36 (Hsa)

Disease: primary ciliary dyskinesia 46
A primary ciliary dyskinesia characterized by recurrent sinus and respiratory infections, with reduced pulmonary function and uncoordinated beating of respiratory cilia that has material basis in homozygous mutation in the STK36 gene on chromosome 2q35. Situs abnormalities have not been reported.
Identifier: DOID:0070758
Synonyms: CILD46; STK36-related condition
Parent terms: is a autosomal recessive disease; is a primary ciliary dyskinesia
